# 5-aminolevulinate synthase activity

Organism: Canis lupus familiaris
Source: Gene Ontology annotations
Aspect: molecular function
Evidence codes: IBA biological aspect of ancestor; IEA electronic annotation

Catalysis of the reaction: glycine + H+ + succinyl-CoA = 5-aminolevulinate + CO2 + CoA.

Genes annotated directly (2):
- ALAS2 (5'-aminolevulinate synthase 2): enables, IEA; IBA
- ALAS1 (5'-aminolevulinate synthase 1): enables, IEA; IBA

Identifier: GO:0003870
Parent terms: is a N-succinyltransferase activity
